Kinase: KSR2 (kinase suppressor of ras 2)
Species: Homo sapiens
Database: KEA3, prePPI library
Content: binding partners predicted by PrePPI

Interacting proteins (264):
SIK1, CIT, FKBP6, PRKACB, ULK4, PIK3R4, EPHB1, NYAP1, MAPK4, FRK, BUB1, NLK, MAP3K8, EPHA5, AKT1, MATK, STK11, BMPR2, ERBB4, TTBK1, ERBB3, MAPKAPK5, TEC, CDK8, GRK7,
FGFR2, YWHAQ, MERTK, CDK11B, MINK1, MAPK3, PRKAA1, EXOC1, TRIB3, YWHAG, MAST3, EPHA7, MAP4K1, FGFR4, PLEKHN1, CHUK, STK38L, AURKA, SIK2, ACVR1B, EPHA10, GRK6, CNTD1, NEK5, PLEKHA8,
TLK1, MAPK15, MAST2, PRKCI, NEK9, RPS6KL1, PPFIA4, PLK3, SRC, KDM6B, PTPN11, EP300, VRK3, HIPK4, LTK, KAZN, MAP3K7, PRKCQ, PLK1, PRKCD, GSK3B, ABI1, PAK5, L3MBTL4, PRKAR1B,
MAST1, PKMYT1, GRK2, MAP4K4, DAPK3, EPHB2, MAP3K11, TAOK2, CDK9, DDR2, MAPK1, NPAS4, WNK2, TBCK, CLK3, MAP3K9, CSNK1A1L, MAP4K5, CSNK1D, SGK2, NIBAN3, BRAF, PAK6, HDAC1, EPHA8,
EPHA6, ACVR1C, RPS6KA4, FYN, CDK13, CAMK2B, EGFR, DYRK1A, HCK, PAK3, YWHAB, PNCK, DMPK, PHKG1, IRAK1, PHKG2, PPFIA2, LMTK1, MAP2K7, SFN, DYRK1B, NPR1, LHX5, DAPK2, ROCK1,
PAK4, STK32B, VAV1, PTK2, BLK, STK32C, KSR1, RET, SGK3, MAP2K1, PRKCA, HSP90AA1, MAP2K2, TRIB1, CAMK1D, CAMKK2, TSSK1B, SIK3, ERN2, SCYL2, MAPKAPK2, PRKACG, TNIK, MSN, CDK11A,
PSKH2, CDK4, ARHGEF16, BRSK2, ESR1, CDC37, PRKY, ACVR2B, HIPK1, CDK14, HRAS, INSRR, HOXB1, MAPK6, PLEKHG3, SOS2, TEX14, FGD2, CSNK1E, CCND1, CLK4, CAMK2A, PLEKHF1, CDK20, IPCEF1,
LIMK2, PTK2B, SLK, JAK3, CDK15, RPS6KC1, MAP3K20, CDKL1, PLK2, RIPK3, RIPK2, KIT, CSNK2A1, STK4, FRS3, KALRN, PRAG1, LYN, SBK2, YWHAZ, MAP3K10, PRKCZ, MYLK2, CDC42BPG, AFAP1L1,
CAMKK1, PLEKHG4B, TESK2, YES1, ABL2, DAPK1, PTK6, MARK4, NRBP1, MAP4K3, CDK18, HSP90AB1, CDK2, TGFBR1, DCLK1, MYO3B, STK17B, BTK, OBSCN, SRMS, GRK5, WNK3, PRKCG, RAF1, YWHAE,
IKBKE, TTBK2, FKBP5, WAS, CDK5R1, LIMK1, RBL1, PRKCB, PAK1, STAT1, COPS6, DGKK, MAP4K2, GRK1, LCK, TNK2, PRKCE, BMX, PLK5, MUSK, TSSK2, MAP3K21, ABL1, STK38, STK25,
ATM, FGR, CDK10, NUAK2, HIPK3, MAP3K4, MYLK, ITK, AMHR2, RUNX1T1, SBK1, NUAK1, CAMK2G, EPHA4
